DOXAPRAM
Homo sapiens, Probes & Drugs

Targets (5):
- CYP2D6 (cytochrome P450 family 2 subfamily D member 6 (gene/pseudogene)): cellular pActivity 7.0
- HTR2C (5-hydroxytryptamine receptor 2C): biochemical pActivity 7.15
- KCNH2 (potassium voltage-gated channel subfamily H member 2): biochemical pActivity 4.98
- KCNK3 (potassium two pore domain channel subfamily K member 3): blocker, inhibitor; cellular pActivity 6.39; drug target
- KCNK9 (potassium two pore domain channel subfamily K member 9): inhibitor; cellular pActivity 4.62
